Organism: Rattus norvegicus
Source: NCI-Nature Pathway Interaction Database, Enrichment Map gene sets
Note: members projected from human orthologs

Genes (27):
- Akt1 (AKT serine/threonine kinase 1)
- Ccnh (cyclin H)
- Cdk1 (cyclin-dependent kinase 1)
- Cdk7 (cyclin-dependent kinase 7)
- Crebbp (CREB binding lysine acetyltransferase)
- Hdac1 (histone deacetylase 1)
- Hdac3 (histone deacetylase 3)
- Mapk1 (mitogen activated protein kinase 1)
- Mapk14 (mitogen activated protein kinase 14)
- Mapk3 (mitogen activated protein kinase 3)
- Mapk8 (mitogen-activated protein kinase 8)
- Mnat1 (MNAT1 component of CDK activating kinase)
- Ncoa1 (nuclear receptor coactivator 1)
- Ncoa2 (nuclear receptor coactivator 2)
- Ncoa3 (nuclear receptor coactivator 3)
- Ncor2 (nuclear receptor co-repressor 2)
- Nrip1 (nuclear receptor interacting protein 1)
- Prkaca (protein kinase cAMP-activated catalytic subunit alpha)
- Prkca (protein kinase C, alpha)
- Prkcg (protein kinase C, gamma)
- Rara (retinoic acid receptor, alpha)
- Rarg (retinoic acid receptor, gamma)
- Rbp1 (retinol binding protein 1)
- Rxra (retinoid X receptor alpha)
- Rxrb (retinoid X receptor beta)
- Rxrg (retinoid X receptor gamma)
- Vdr (vitamin D receptor)

Pathway: Retinoic acid receptors-mediated signaling
